Organism: Bos taurus
Source: Gene Ontology annotations
Aspect: biological process
Evidence codes: IBA biological aspect of ancestor; IEA electronic annotation

Genes annotated directly (3):
- C2CD3: involved in, IBA; IEA
- CPAP: involved in, IBA
- POC5 (POC5 centriolar protein): involved in, IEA

GO term: centriole elongation
The centrosome organization process by which a centriole increases in length as part of the process of replication.
Identifier: GO:0061511
Parent terms: is a cell cycle process; part of centriole replication
